# glucosamine-6-phosphate deaminase activity

Organism: Aspergillus nidulans FGSC A4
Source: Gene Ontology annotations
Aspect: molecular function
Evidence codes: IBA biological aspect of ancestor; IEA electronic annotation

Catalysis of the reaction: D-glucosamine 6-phosphate + H2O = beta-D-fructose 6-phosphate + NH4.

Genes annotated directly (1):
- ANIA_01418 (putative glucosamine-6-phosphate deaminase): enables, IBA; IEA

Identifier: GO:0004342
Parent terms: is a deaminase activity
